# autosomal dominant auditory neuropathy 1

Organism: Xenopus tropicalis
Source: Alliance of Genome Resources disease annotations
Evidence codes: IEA electronic annotation

An autosomal dominant nonsyndromic deafness characterized by preservation of outer hair cell function and abnormal or absent auditory brainstem responses that has material basis in heterozygous mutation in the DIAPH3 gene on chromosome 13q.

Associated genes (3):
- diaph1 (diaphanous related formin 1): implicated via orthology, IEA based on dia (Dme)
- diaph2 (diaphanous related formin 2): implicated via orthology, IEA based on dia (Dme)
- diaph3 (diaphanous related formin 3): implicated via orthology, IEA based on DIAPH3 (Hsa), Diaph3 (Mmu), dia (Dme)

Identifier: DOID:0060690
Synonyms: auditory neuropathy, nonsyndromic dominant; AUNA1; DIAPH3-RELATED CONDITION; NSDAN
Parent terms: is a autosomal dominant nonsyndromic deafness; is a Auditory Neuropathy
